GO term: alkanesulfonate monooxygenase activity
Species: Escherichia coli K-12
Database: Gene Ontology annotations
Description: Catalysis of the reaction: an alkanesulfonate + O2 + FMNH2 = an aldehyde + sulfite + H2O + FMN.
Identifier: GO:0008726
Synonyms: alkanesulphonate monooxygenase activity; FMNH(2)-dependent alkanesulfonate monooxygenase activity
Parent terms: is a oxidoreductase activity, acting on paired donors, with incorporation or reduction of molecular oxygen, reduced flavin or flavoprotein as one donor, and incorporation of one atom of oxygen
Aspect: molecular function
Evidence codes: IBA biological aspect of ancestor; IDA direct assay; IEA electronic annotation

Genes annotated directly (2):
- rutA (pyrimidine monooxygenase RutA): enables, IBA
- ssuD (FMNH2-dependent alkanesulfonate monooxygenase): enables, IDA PMID:10480865; IEA; IBA

Complexes and other annotated entities (1):
- Alkanesulfonate monooxygenase complex: enables, IDA PMID:10480865
